positive regulation of signaling
Arabidopsis thaliana, Gene Ontology annotations

Any process that activates, maintains or increases the frequency, rate or extent of a signaling process.

Identifier: GO:0023056
Synonyms: positive regulation of signalling process
Parent terms: is a regulation of signaling; is a positive regulation of biological process
Regulates: positively regulates signaling
Child terms with annotated genes: positive regulation of signal transduction (103)
Aspect: biological process
Evidence codes: IGI genetic interaction

Genes annotated directly (1):
- RTH (RTE1-homolog): acts upstream of or within, IGI with RTE1 PMID:28541511

Further genes annotated to more specific terms (103):
AAT1, ABCB1, ABCB13, ABCB19, AIRP1, AIRP2, AT1G12490, AT1G18470, AT1G19550, AT1G23140, AT1G48590, AT1G54200, AT1G63100, AT1G66360, AT1G67160, AT1G67800, AT1G67890, AT1G69160, AT1G70790, AT1G70810, AT1G73580, AT2G01540, AT2G15300, AT2G25570, AT3G03730,
AT3G13980, AT3G17410, AT3G19100, AT3G42800, AT3G59390, AT4G12810, AT4G12820, AT4G34220, AT5G12050, AT5G18610, AT5G36270, AT5G37740, AT5G43410, AT5G47710, AT5G49470, ATARCA, BGLU18, BSU1, C2, CBP60G, CDG1, CDL1, CDPK2, CIP1, CML38,
CPK4, DHAR1, DHAR2, EHB1, EIN2, ESE1, EXO70B1, FUS3, GAI, GCR1, GHR1, GP ALPHA 1, HAI2, HDA15, HPY2, KIN10, LYK3, MAPKKK18, MGP, MYB101, MYB33, MYB73, MYB77, MYB96, MYBR1,
NAC062, NAC096, NUDT6, OST1, PAD4, PKT3, PLDALPHA1, PLDDELTA, PTAC12, RACK1B_AT, RACK1C_AT, RBP-DR1, RCAR3, RCN1, RGLG1, RHA2A, RHA2B, RIC3, SDIR1, SEH1H, SLY1, SSP, TAP46, TOR, TTL1,
TTL2, WRKY70, YAK1
